mitochondrial polycistronic RNA processing
Sus scrofa, Gene Ontology annotations

The conversion of polycistronic RNA transcribed from a mitochondrial genome into mono- or bi-cistronic RNAs.

Identifier: GO:0140040
Parent terms: is a mitochondrial RNA processing
Aspect: biological process
Evidence codes: IEA electronic annotation

Genes annotated directly (1):
- FASTKD5 (FAST kinase domains 5): involved in, IEA
